# resistance to chemicals: normal (indometacin)

Organism: Saccharomyces cerevisiae S288C
Source: Saccharomyces Genome Database phenotype annotations

Genes whose perturbation gives this phenotype (3):
- TPO2 (spermine transporter): null, classical genetics PMID:17362938
- TPO3 (spermine transporter): null, classical genetics PMID:17362938
- TPO4 (Tpo4p): null, classical genetics PMID:17362938

Parent terms: is a resistance to chemicals: normal
